Structure: medulla intrinsic neuron Mi1
Species: Drosophila melanogaster
Database: Alliance of Genome Resources curated wild-type expression
Description: Unicolumnar medullary intrinsic neuron with bushy, fine arborizations in medulla layers M1, M5 and M9-10 (Fischbach and Dittrich, 1989; Kind et al., 2021). The projection of this neuron branches at the inner-face of the medulla to form two to three varicose recurrent terminal specializations that extend back up to the inner border of layer M8 (Fischbach and Dittrich, 1989; Morante and Desplan, 2008). In central (non-dorsal margin) columns it receives input from an R8 photoreceptor cell, but connections are substantially weaker in dorsal margin columns (Kind et al., 2021). Pre-synaptic terminals are present mainly in medulla layers M9-M10, but also in all other layers where neurites extend laterally (Pankova and Borst, 2017). It receives input from lamina monopolar neurons L1 and L5 and centrifugal neuron C2 (Takemura et al., 2013). It outputs to T4 neurons and transmedullary neuron Tm3a (Takemura et al., 2013). It is a cholinergic neuron (Hasegawa et al., 2011; Pankova and Borst, 2017). There is usually one of these cells per optic column (Nern et al., 2025).
Identifier: FBbt:00003776
Synonyms: medullary intrinsic neuron 1; medullary intrinsic neuron Mi1; Mi1
Parent terms: is a medulla intrinsic columnar neuron; is a Notch ON hemilineage secondary neuron; is a adult cholinergic neuron; is a optic lobe narrow field columnar neuron

Genes expressed here (7):
- ap (apterous): (adult stage, in situ reporter) PMID:18403201
- bsh (brain-specific homeobox): (pharate adult stage P8, in situ reporter) PMID:31175213; (prepupal stage, in situ reporter) PMID:31175213; 16 more
- ChAT (Choline acetyltransferase): (adult stage, in situ reporter) PMID:31939737; (adult stage, immunohistochemistry) PMID:21303851
- GluClalpha (Glutamate-gated chloride channel subunit alpha): (adult stage, transcript expression) PMID:31535971
- hth (homothorax): (adult stage, in situ reporter) PMID:21303851
- ort (ora transientless): (adult stage, in situ reporter) PMID:18957224
- Rdl (Resistant to dieldrin): (adult stage, transcript expression) PMID:31535971
